# PMC11351910__F7

Organism: Homo sapiens
Source: Harmonizome dataset PFOCR Pathway Figure Associations 2024
Set type: pathway
Association: protein-pathway associations extracted from figures in published literature
Measurement: association by literature curation

Wnt/Beta-Catenin signaling pathway and miRNAs in pancreatic cancer (Pathway Figure Optical Character Recognition, )

Genes (7):
- PAF1 (PAF1 component of Paf1/RNA polymerase II complex)
- CTNNB1 (catenin beta 1)
- APC (APC regulator of Wnt signaling pathway)
- LRP6 (LDL receptor related protein 6)
- MYC (MYC proto-oncogene, bHLH transcription factor)
- LRP5 (LDL receptor related protein 5)
- GSK3B (glycogen synthase kinase 3 beta)

Study: PMC11351910
Link: https://pfocr.wikipathways.org/figures/PMC11351910__F7.html
